# Mp, Multiple tissues

Organism: Mus musculus
Source: singleCellBase
Tissue: Multiple tissues

Markers, PMID 32728699 (5):
Cd27, Cxcr3, Sell, Cd28, Il7r

Papers: A committed tissue-resident memory T cell precursor within the circulating CD8+ effector T cell pool
